CREB3L3 (cAMP responsive element binding protein 3 like 3)
Homo sapiens, ChEA3 tissue library, brain

Content: genes co-expressed with the factor in samples of this tissue

Co-expressed genes (300):
RP11-589C21.1, TRBV7-9, XXBAC-B33L19.10, NEFH, LPCAT2BP, CPNE6, LORICRIN, NOTCH2P1, FXYD7, AC004840.8, SIGLEC22P, GZMB, VAMP1, FBXO2, ACTN4P2, TMEM233, LTBR, CPNE9, PGAM3P, THY1, PLD4, OR2W3, MTCO3P8, ADCYAP1, TUBA4A,
RP11-345F18.1, RP11-592P9.3, BEX5, MARCHF2, CH17-262O2.1, UTS2, SDR16C5, CEND1, TMEM59L, SCN4B, PRSS3, CCDC92, HSPB6, RP11-331G2.6, TMEM179, ZFYVE28, CALCA, TSPAN8, SYT3, VWA5B2, CPEB1, SNCG, AL354828.2, IL40, RAB11FIP5,
GALNT9, SSTR3, TMEM130, CALY, LYNX1, CAMK2G, OGDHL, ARHGDIG, SLC18A3, FNDC4, CLEC2L, CCDC24, CPLX1, DMTN, CRTAC1, AWAT1, CPLX3, KCNA1, P2RX6P, RAB3A, WBP2, MAPRE3, RPH3A, KCNAB2, CKMT1B,
PLBD2, LINGO4, EHD3, NCOA7, SHISA4, SUSD2, CALCB, BUD13P1, ASPHD1, HAPLN4, HSPB7, EPDR1, NFIC, SNPH, CLIP3, KCNS1, FBXO44, CDH22, STAC2, HSPA12A, KRT3, RUNDC3A, BSCL2, PCP4L1, WFS1,
SNX10, ASPNAT, RELL2, ATP13A2, EPB41L1, KLC1, TMEM151A, FAIM2, B4GALNT1, RNF208, HSPB8, CORO6, GOLGA7B, SCN1B, RBP4, LGI3, NAPA, SYNGR3, SULT4A1, CAPNS1, FLOT1, YWHAH, LRTM2, SPRYD3, CDK5R2,
CACNB1, ALDOC, CAMKK1, PRKACA, PELI3, PNMA8B, UCHL1, TOLLIP, PRNP, MAPK3, NCDN, SYNPO, GNAO1, MAPK8IP2, FABP1, CAMK2N2, RTN1, TOM1L2, SH3GLB2, PNPLA6, ENO2, NRGN, PRUNE2, ACSL6, SEZ6L2,
NDRG4, ADORA1, RP11-611O2.2, BEGAIN, PPP2R5B, CLTB, SCAMP5, MAP1LC3A, SYN1, PRPH, RASD1, CARMIL2, YPEL3, MGLL, SLC60A1, KLK7, IQSEC2, GPR68, PRKAR1B, CKMT1A, RASSF5, HDAC11, AHNAK2, RP11-486A14.1, VSTM2B,
SPOCK2, CAMTA2, PFKP, CAMK1D, MCAM, ABHD12, GRINA, ITPK1, REEP2, FABP3, DYNC1I1, JPH3, TPRG1L, MLF2, TNFSF12, KCNH3, CDS1, HTR1E, PRKCG, SLC1A7, KIF5A, FBXL16, TPD52L1, ATP6V0A1, CTSD,
INS-IGF2, PTPRN, EGFL7, SCX, RAB6B, CABP7, COX6A2, SLC4A3, GJC2, HCN2, ABLIM2, PIP5K1C, NGEF, FBXO41, GIT1, CAMK1G, SLC17A7, PACSIN1, DIRAS1, ATP1A1, NDRG3, ATP6V0E2, CALM3, AIFM3, DGKZ,
SUSD4, ASIC3, PIANP, PHYHIP, NRSN2, RBFOX1, SHFL, HSPB1, KCNK4, SLC30A3, SYNGR1, XK, NCS1, SIRPA, GPI, MT-ND3, PIN1, PVALB, DNAJB2, CHODL, HPCAL1, ERLN, SHISA7, DDN, ENTPD6,
SLC25A23, RP11-294C11.10, SEPTIN5, KNDC1, PINK1, KLC2, CEP170B, ADAM23, MAP1LC3B, STXBP1, PTH1R, MYH14, TLE5, PHF24, SNCB, MAPK8IP1, NBL1, ANKRD34A, SLC22A17, PITPNM2, ABR, PANX2, MT-ND4L, CABP1, LMAN1L,
GPR162, GABARAPL1, MGAT5B, GNG3, ABCG4, STMN3, ARF3, NCEH1, SLC6A17, TSC22D3, ABTB1, RCAN2, LPCAT4, PRKCE, ARHGEF4, MBOAT7, PPP1R12B, SNAP91, ADAM11, MAP7D2, ARHGDIA, TNS1, TM6SF1, TRPV2, KCNJ4
